Organism: Homo sapiens
Source: Harmonizome dataset ENCODE Histone Modification Site Profiles (part 2 of 2)
Set type: histone modification site profile
Association: gene-histone modification site profile associations by modification of histone near gene in cell line
Measurement: histone DNA-binding by ChIP-seq

Genes, continued:
DDRGK1, TMEM204, ST3GAL5, ESPNP, VAMP1, PSAT1, H2AC11, RNASE4, MRPL27, MIRLET7A1, SLC30A2, ITPRIP, TEDC2, GSG1L, MMP28, KCNH3, KIN, ATAD3B, MIR4503, HPS6, CACNA1E, CLBA1, ZNF141, CDH13, SNORA26,
GPR161, LRRTM1, CELF6, RAPGEF6, SLC6A15, AMER3, MIR4522, LRRC24, ATP13A2, DHX29, SHISA6, PLEKHG4, ZBTB49, PLPP5, HTR2C, GPR101, MICU3, LIMS1, CEP192, TOX, MEIS1, SNORD58B, RABGAP1L, TSEN54, NONO,
PANK3, KCNK12, PTGER1, MIR1248, RMRP, FLVCR2, MYCNOS, ADPGK, COCH, SH3GLB2, SLC25A17, SNORD21, SYNGR2, LCA5L, ABHD13, CDS1, LOC100507250, WDR87, HRH3, ZNF862, ALDOA, PPARD, LINC00475, POLE3, MCMBP,
HSDL2, BTF3, SEC61B, MAPK8, NRN1L, MLYCD, MIR3131, RHOD, ID4, LIG1, MIR92A2, ISY1-RAB43, SP5, SNORA3B, LOC285768, KRT8, TM7SF2, KCTD2, ZSWIM8, GPR158, RPS4X, POU3F2, TUBA8, LCN9, REC8,
KBTBD8, JUND, REEP4, HADHA, ATP8B5P, SNHG7, INPP5A, CCN1, RUBCNL, CCNL2, ECEL1P2, FANK1, DDIT4, GRTP1, GPBAR1, CENPM, UBE2J2, ZBTB8B, MUC1, SLCO4C1, LINC00102, PAAF1, ANKRD17, F13A1, NT5C3B,
SNORD105B, UBE2B, EPHA8, MIR4667, HES6, URGCP-MRPS24, EDIL3, SPINT1, HRAS, TOPORS, PTGER2, SNORD50A, ARC, GPRASP2, ARHGAP29, AFG2A, NCOA3, VKORC1, KLHDC10, TMEM179B, SLIT1, SLIT2, GCAT, EFNB1, PHLDA3,
MTA2, NKX3-1, ZNF518B, NOM1, ACAP3, NPBWR1, TMED10, VWA3B, TBL1Y, RAMP1, MIR611, RESF1, PTPRT, AJAP1, EXOC3L2, C9orf50, CDC50A, LSMEM1, NDUFC2-KCTD14, MARCHF3, BMI1, PCGF2, CNPPD1, TMEM70, ACOT6,
PTK7, SYNM, CABP7, ERBB4, ANGPTL2, FNDC1, WTIP, CTXN1, MIR4729, LYSET, CRY1, LOC149950, KIF2C, MTFR1, PPID, C19orf53, PCNA-AS1, PPP5C, COLQ, ITM2B, KRABD5, HECTD3, MIR626, ELOA2, PCDHGC4,
HCG18, HSF2BP, LAMP3, SAMD10, AQP1, SNORD116-24, GPR137C, PPP4R3B, OAZ1, MEIS2, SPCS3, GAD2, DEPDC7, IL4R, SSB, ZNF347, RNF168, SLC60A2, CEBPD, KMT2C, MIR31HG, RMND5B, PPM1H, PPP2R1B, PPDPF,
RSPO3, XKR4, RAD54L2, CHUK, AKR7A2P1, PEX16, SNORD32A, ERI3, HDAC3, MIR4730, MIR148A, SMARCC2, UBA52, GARIN1A, DDA1, DNER, PLXNC1, NFIC, PSMA2, SACK1D, CDC42SE2, ANAPC16, SMC5, FBXO32, DNAJC25,
SSC5D, SIDT1, RIMS4, TOGARAM1, GTPBP2, POU3F1, ZNF652, KLF11, CCDC12, NEMP1, DENND6B, ARF1, EIF4EBP3, ZCCHC18, PYM1, SMIM3, CALCA, ADAM19, GALNTL6, CENPE, TUBA1B, EPB41L5, MON2, XKR7, UTS2B,
IKBIP, MIR4792, CENPU, ANK1, GET1, ARHGEF38, DISC1, EVA1C, NWD2, CELSR2, ALDH5A1, PPM1E, OSTM1, ALX3, AURKAIP1, EIF4G3, MICU1, SCRN3, RPL10, TAF4B, ASIC1, MCRIP1, SV2C, TGFA, CRB3,
ESRRG, NOVA2, SLU7, TRIB3, MIR4657, RNASEH2A, WDR45B, MASTL, NPTX1, STK4, SST, AREL1, MXI1, LSS, COL6A4P1, FRRS1L, H19, SNORD111B, LIME1, LAMP5, MIR4687, LOC643623, DUSP12, ZACN, ZMYM5,
MARCKS, RSPRY1, ENDOG, PHAX, NT5DC1, SNORA53, TRIM11, GPATCH11, RBBP5, RPL27A, TRMT5, POU4F3, CD83, CARTPT, RHNO1, BRF1, CNKSR3, DDX54, G2E3, M6PR, SF3B5, ELOF1, CCNYL1, ZNF136, PPP1CA,
CEP43, WNT11, IFFO2, PEX19, KANSL2, SNORA16A, SNORA36B, MCIDAS, SNORA50C, SUGP2, SNORD54, CRYBB2, SNORA52, NR3C2, IL1RAPL2, SMIM43, TUBG1, RESP18, PLXDC2, GSC, MIR3973, TRIM62, MRPS12, TFAP2C, MOB1A,
ORC1, SOX21, FANCG, CPNE3, ABHD11, MIR4801, PRMT8, C20orf141, LRRC8C, PSME4, HSH2D, CD151, ANKHD1-EIF4EBP3, SLC25A44, LMX1A, ASIC4, DCC, STARD9, PPM1K, TJP1, GMNC, ISY1, MIR4680, ELAVL3, PODN,
HOOK2, CEP72, ZNF8, LINGO3, TOX2, ETV3, MIR4683, IRX1, CDR2L, ABCC8, MEAF6, IQSEC1, SCAF8, RPLP2, TNFRSF13C, SNORA70D, NPM2, MT3, SLC26A4, RRAGC, MIR139, PHOX2B, MIR124-1, CHCHD3, BTBD6,
ARMH4, TMEM185A, TGFBI, YPEL2, TMEM79, TBC1D20, MEF2A, MYH7, PHTF2, GHRLOS, ARX, SNORD58C, ATF1, SLC35G2, RPS5, DSC3, ABCC3, POLDIP3, THAP11, MB21D2, ANKRD42, SLC25A5, H2BC21, NDUFAF4, RTBDN,
PRPF38A, KLHL11, EPHB3, WDR5, SNORD99, ARSJ, FNDC3A, SPNS2, AGAP2, PSTPIP2, RAB41, DUSP15, MIR451B, RPS26, MYO18A, CCT6A3P, SLC22A7, SNORD88B, NAA16, UNC5C, PSMD8, MAPRE2, CNOT10, DBNDD1, CWC25,
TTC9B, TMEM120B, PGR, CHST12, EIF2A, PSMD5, PNP, IDI1, C8orf44-SGK3, IRX3, PAQR8, C1QC, MIR1914, CNRIP1, PIK3CB, MIR129-1, ANKRD16, VLDLR, NPY4R, DOK6, NMRK1, PHF20L1, ATP5MG, PDLIM3, TSR1,
DDX51, SEC14L5, DYM, ACER2, MIR193A, MRPS26, CKAP2, ZNF800, SFSWAP, SWSAP1, MTMR7, SNORD86, TTLL9, MIR638, LIMCH1, MAN2A2, MACO1, DLL1, ATP12A, CDC20B, ODF2, NFKB2, NIFK, USP5, LRRTM2,
HDGFL2, SLC30A9, GTPBP3, TOM1, ANKLE2, ZNF436-AS1, SHQ1, PHF20, SC5D, STMN3, DBP, CNTNAP2, SLC6A4, TMED11P, LENG8, EXD1, IRS1, ZFY, SERTM1, SNRNP25, MYRF-AS1, SCN1B, DDIT3, SMIM29, JAG2,
NUP50, KCNQ3, BTF3L4, VPS35, KY, LY75, SART1, SETD3, IFT20, SLC25A10, MIR553, TFDP2, SAP30L, GPAA1, TFPT, ZC2HC1A, MIR367, LOC100506801, TM9SF4, STIP1, ATRNL1, EMX2OS, PRPF8, CDV3, FAM89B,
VASH1, LOC100506548, MIR4322, BMAL1, RHOB, LOC63930, SETD7, LOC648987, CHEK2, SNORD83B, OLIG3, ATP5F1B, CNTN2, FBXW5, ELL, MAN2B2, CFAP299, WDFY1, MIR4755, CCDC102A, DHH, SLC7A2, ICAM4, NSMCE4A, CCNK,
CYP2S1, ZNF511, SNORD19B, GGTA1P, H2AC8, CLSTN3, TIMM8A, DAPK3, MIR449A, RNGTT, SIPA1L3, RAP1GDS1, MIR3614, DNAH10, RGS10, SNORD10, GID4, KIAA0319L, LRFN3, MSC, COX6C, RPS27, HSCB, TNFAIP1, MAP3K11,
LOC100130880, EXD3, HEATR5B, NCF4, BAG3, TCF15, TACC3, TMEM62, RAB6A, RPL29, LOC100128531, PCNX2, GAB3, STBD1, ACTR3B, SOWAHD, LOC145474, WNT9B, PPP1R35, ICMT, WRN, BCKDHB, PHOX2A, PRPS2, FOXG1,
GLRX5, NR1D1, FGF11, LOC100289230, KCTD10, SNORD16, NRIP3, NAPB, COPS7B, RPL15, ACSL6, OSR2, ATP5PD, MAP4K2, NCS1, CEBPA, ZDHHC8BP, TLL2, MIRLET7G, STK25, NOP9, RNF152, ZYG11B, CHTF18, DNAJB13,
MIR570, SLC7A8, PTGFR, LIMD2, EFR3B, MIR1284, GABRA4, RNF125, ARF5, UROS, CITED2, SMARCD2, CRELD2, RETREG3, ZBTB18, SPON2, CNN2, NUDT6, SLC18A3, FTO, BAMBI, MSL1, BBS5, ATP6V0A1, NGFR,
GFRA3, RANBP17, HNRNPA1, PPA2, GLE1, TXLNGY, B4GALNT4, KRT19, N4BP2L1, MCF2L, PREB, DDHD2, MIR658, MAP3K5, TMPPE, NCOA5, CMTM7, TAL1, PPARA, CHAT, CCDC78, WRAP53, HMGB3, DEDD2, NRG1,
RIPK2, TMED1, RSPH9, SLC7A14, TMEM176B, SLC6A5, UNC13D, KIFC2, RPP30, DPYSL4, THOC6, SNORA19, SIK2, DNMT3A, PIK3IP1, XRCC6, KCNJ4, PNPLA5, MT1A, SNAPC5, SNORD62B, POLR3A, PDCL, MIR4747, UCP1,
GABRD, PTGR3, PASK, VAMP2, CFAP157, SLC6A20, SOWAHB, MCOLN2, RB1, PRKAR2B, RNU12, ANG, BIK, SHISA3, ARID5A, SGTA, CLGN, CEP57L1, UQCC5, OTUD1, CCSER1, NAT14, ADRB1, NPAS2, SNORA63,
SLC26A5, CLASP2, REL, EFS, LOC100506804, PRPF4, TRUB2, RAC1, PLS3, SERTAD4, HMGB1, FAM163A, MNMIP1, SESTD1, CDC14B, KNL1, SPOUT1, ZNF483, TNK2, RTF1, LTO1, DLST, SEZ6L, DNAJC21, GRK6,
RNF138P1, PRPS1, AKR1B1, KCNH4, SYNDIG1, COQ10B, GJA3, DNTTIP2, TMEM129, FGFR3, APC2, ITGA9, LOC100190940, TRAPPC4, LTN1, PVRIG, LARP7, RNF114, SAMD11, SCARNA22, FIBP, ZNF865, CFL1P1, NPC2, GRM8,
CYB5R4, CYP8B1, SMARCB1, KCNH8, GNAS-AS1, ZHX1, TES, ADRA1B, ATP5F1C, MGAT2, TPM2, TBC1D12, CD22, RNF19B, SIX6, ROCK1P1, AHCTF1, SELENOS, NDUFS5, ARHGAP5, RPS27A, FAM43A, CPT1A, ADAM15, EED,
BCCIP, APOE, HSPA12A, TERF2IP, MAN1B1, SNORD101, CRYBG2, IQCN, MIR663B, SNORA5B, UHMK1, LIG4, NEUROG2, TM9SF2, FASTKD5, PRKRA, ULK1, SPINK7, STOML2, BRD9, CD7, ZNF768, POLE, RAB37, SSBP1,
ZNF394, PRRT3, SNORD34, RUNDC3B, ELOVL2, ANKHD1, LAMC3, CDH11, APBA1, TRAPPC9, SLC30A1, RABGAP1, DNAAF2, ILDR2, GUCY2C, TRIM36, ADISSP, SNORA70B, LRFN5, ZDHHC16, TCEA1, SLC2A3, CSF2RA, PCBP1-AS1, TMEM109,
ANKRD36BP2, VMP1, SLC7A3, LRRC1, PTPRO, ATG9A, SNORD56, MIR19B2, IDE, SNORA61, GRIN3A, ZNF12, RYR2, SNORA29, ATXN7L3, CHLSN, TBP, GPR88, MIR3619, NANS, RELB, MIR184, TTTY10, GINS1, SNORA48,
SLC12A9, GOLGB1, CTSL, RPL36AL, SRSF6, CLCN3, CITED4, RPL13A, GCC1, CPSF7, DCAKD, TSNAX, SLC7A10, TMSB4X, DND1, RNF181, MAFB, MMP25, FXR2, CCDC18, TMEM14A, H2BC5, FUCA1, SNORD88A, PUS10,
MIR7-3HG, PPP1R3G, DTX1, H4C2, TIMM8B, ATCAY, AMOTL1, RAB39A, GLIPR2, ZFPL1, HNRNPA1P10, TBC1D25, LOC148413, RIBC1, WWC3, ARHGEF37, NMT1, PDE1B, MAP3K12, KAZALD1, MIR3130-2, MBD2, BOLA3-DT, PPFIBP1, SNORD11B,
TUBB3, PSMD9, HCK, RHBDF2, UBL4B, SPAG9, TMEM131L, FIS1, ZNF317, PSMC4, RASEF, LINC02381, ZIC1, DNAJC5, MIR3613, H2AC7, COLEC12, CORO1A, RRP9, CNGA3, ING3, CAPN15, POMP, UTP3, CGNL1,
RNF44, TMEM50B, ST8SIA4, TBX2, DRD2, UBR3, RNFT2, FCHSD2, CENPB, MIR302C, PLEKHG6, PFDN2, MAPK12, TRMT112, PCNX3, POLR2G, BGLAP, FBXL19, LAMB1, CENPW, IGF2-AS, CCM2, TTTY16, RAB3D, NEK5,
CER1, FAM168B, WSB1, PURA, CRABP2, EBF3, TFCP2L1, RRP12, CAVIN4, MPHOSPH10, SYNDIG1L, SNORD83A, ANKRD28, GPC2, KRTAP20-1, HABP4, ATN1, SIRAL1, MGC16025, PCDH17, ARL6IP4, CACNG8, PRPF19, PA2G4, MTCL2,
TM9SF3, RGMA, POLR3K, SLAIN1, METTL9, NKX6-2, TRIM28, RNF31, WNT3A, NEUROG3, GSPT2, ZBED5, ZDHHC3, MYF6, ADRA2B, ABCC5, SYF2, SQLE, EPHA5, NCR3LG1, GRN, PROKR1, MTHFD1, PPP1R15A, ST3GAL2,
FZD2, MED20, INO80C, SCUBE3, WDR3, BRD8, IFNGR2, KITLG, SCARNA27, EPB41L2, MIRLET7I, IHH, NPAS4, CAMLG, H2BC26, ENTPD2, FNBP4, SLMAP, CEMIP2, SERTAD4-AS1, LOC100130705, COPS3, KLHDC4, CCDC50, LHFPL7,
ITCH, MRPL30, CELF4, SNORD104, MIR548J, GLT1D1, SLFNL1, ENTPD4, LINC01465, CRISPLD2, KCNS2, RBMY3AP, ADARB1, STK17A, MECP2, MIR4284, OTP, MIR4689, LRRC8C-DT, USP16, ARB2A, SLC6A3, PTTG1, RASD2, SQOR,
ZNF766, RELT, KLHL14, CILP, SDK2, COPRS, LRP4, TRAF2, APAF1, RAD54B, ZBTB7C, MYBL1, TBC1D7, ZKSCAN1, DSCC1, SLC22A17, SLC12A4, ZNF777, SNORD12C, WNT7A, ZFAND6, FRMD3, BATF3, PPM1G, FBXL6,
CHKA, UNC119, FOSB, PAK2, OBP2B, APLN, SRPK2, EBF1, CRAT, CCDC88C, CMC2, CHSY3, SNORA18, TMEM258, CPT1B, MIR648, CHAMP1, SASH1, ATP8A2, BAZ1B, MIR3183, SAMD8, ZNF343, ISOC2, CDKN2AIP,
MOB4, FSTL3, KCNC4, ENTREP3, CRMP1, NCDN, CRACDL, PPIH, SAMD4B, CPAP, PPP4C, WWC1, FAM78A, OTUD5, TMF1, PDE8B, NDUFB9, EPM2AIP1, GABPB1-IT1, USP43, SNORD38A, SNORA38, AP1G1, CPNE6, PGS1,
C1QL4, SNHG6, DSG2, RASGRP1, SPTBN4, NCR2, MUS81, DNAJC16, MPC1, C8orf76, LDLRAD4, SAE1, RPL13AP5, KCNK9, MCM10, RPP14, ATMIN, ZCCHC3, PPP1R13B, SMYD3, ECT2, GPR6, ITGA11, MIR4285, MAP3K3,
SP9, CYB5R2, PGP, ZNFX1, COQ4, SLC38A3, JKAMP, MIR18B, MIR548Z, BAIAP2L2, RIOK1, TBC1D10B, SOX7, LOC100130992, SLC25A39, PRKD3, MITD1, SH3GL2, RABEP2, NUDT14, SMC3, SNRPD2, VSTM2L, MSANTD3-TMEFF1, PTRH2,
CSF1R, DYNC1LI1, ARHGAP44, TMEM132E, SLC45A3, MRFAP1, NCBP3, CNTN4, GNB1, H2BC15, DRD4, LOC100130417, ZNF211, ATP2C2, RELL2, PBX4, KAT2B, TRAPPC5, EAF2, CRYM, KCNJ6, MIR1181, PKNOX1, H4C11, PTH2,
AURKAP1, KLF4, SNX32, ARHGEF26-AS1, IGSF21, BHLHE22, LECT2, SNORD57, MIR3913-1, CLPTM1, FBXO2, LPCAT3, CFAP126, GATAD1, KCNK3, BRICD5, TMPRSS3, FERMT3, HAUS8, FGF3, CALR, EEA1, PCA3, ID1, TEX30,
LOC646471, TACR1, C3orf70, HPCAL4, GANAB, MIR663A, PNRC1, NOTCH2NLA, SLC22A4, ST6GALNAC2, SNORD18B, DAAM1, C19orf25, ZMAT5, TRIM65, RRAS, REEP6, UBE2F-SCLY, FYCO1, SNORA68, MRPL28, LOC441455, ZBTB25, RNF24, MIR3654,
MCF2L-AS1, RASGEF1B, ZEB1, GPR157, CD63, LINC00339, VPS13A, DRD5, STIM1, DDX21, BRAF, KCNF1, IL17D, NRARP, HMGXB3, VCL, PIGY, TEX261, CHPF, ATG4D, EFL1, NOTCH3, GALR2, HMBS, ANTXRL,
ZNF267, HSBP1, TMEM215, HNRNPUL2, EXOSC1, RBM48, CSKMT, CEP104, AQP3, ZEB1-AS1, HEY1, SARNP, SRXN1, ATXN3, ARHGAP10, RAVER1, IMP4, PTPRK, MIR4291, PRIMA1, FBXO9, LRATD1, GRM7, ANKRD54, ZBTB11,
MCOLN3, GRP, OFD1, FBP1, ZNF263, NEURL1, SUMO1P3, XBP1, LINC00324, ZNF625-ZNF20, PDE4B, SLC4A8, RAB11FIP1, THSD4, IFNGR1, MIR3130-1, ABRAXAS2, EIF5B, NKD1, INPP5E, PBX1, MBLAC1, AVPR1A, ISYNA1, SFRP4,
MIR4513, KIF3A, TRMT10C, CHP1, HCFC1R1, ZSCAN29, QPCTL, SNORD61, NDC1, SNORA67, SEM1, H2AC6, PRSS53, NHSL1-AS1, TSPYL2, PODNL1, SSH1, PXMP2, PP12613, SCARNA15, ARL8B, SPTSSA, NAP1L3, AMOT, ADRB3,
MIR935, EML5, ACP4, EPS15L1, TLN1, LOC100128714, MIOX, HTRA3, RARS1, VSTM2B, NDUFB4, SNORA5C, ALG2, MIR1178, HS6ST3, ZBTB47, LHFPL3, RBM26, EGFEM1P, PCBP1, PDCD7, ACAP2, POLA1, PHYHIPL, HIF1AN,
MAGT1, SNORD19, KIAA1217, SHROOM2, MDN1, ACTR5, CSTF2T, NR2C1, MIR4461, DNAJC1, STX16, MIR181B2, ACVR1C, SPINK2, INPP5F, UBL3, SLX4, CACNG7, DUSP10, CYTH3, MIR4312, GRID1, CAVIN1, EEF1A1, GPS2,
TFAP2E, MANF, TUBGCP6, KCNV1, ATOSB, MIR1-1HG, FBXL19-AS1, FABP4, TST, HCN2, APBA2, MIR3193, CFAP276, KCNA5, UIMC1, SMAD9, SPRING1, AGO4, SNORA71B, ANKRD52, VAMP5, UBE2V1, CREB3, SLFN11, INHBE,
C2CD3, FGF10, CMTM4, BTN2A3P, GRINA, TMEFF2, CCDC77, FZD8, WNK1, PLPP1, H3C10, LRRC8E, ELAPOR1, RDH14, SPOCK2, CIRBP-AS1, CIDEA, CYB5R3, PRKCH, EDEM3, MIR4639, CYBA, TANC1, PADI2, PROSER2,
MYOD1, EIF5A, LRIT2, ATAD1, AOX1, NEO1, DVL2, OSGEP, ANKRD13B, STMN4, DDX23, TNC, DHRS1, CENATAC, MED15, ID2, ARMC6, SNORD18C, CNPY1, AP2A1, SERTAD3, LINC00312, LCNL1, SLC25A33, SARS2,
TIMM13, DGAT2, KRCC1, HERC3, MIR4540, PTHLH, ATP5IF1, SNORA70, IRF1, PDIK1L, SESN1, EIF3H, PKP2, SYT15, ARPC2, PPP1R16B, GFOD1, WNK4, UBA2, ABCA15P, KDM8, ZNF775, USP6NL, A4GALT, MMS19,
RTEL1-TNFRSF6B, LEMD3, LOC100499489, NDUFA2, TRIM7, FBXO46, KCNB1, CAPN7, RGS19, DOK4, HS3ST4, IRX5, TRAF3, KCNC1, RNF169, LINC00229, SLC25A32, ETFDH, PSD, KIRREL3, FOXI2, GRIK2, COLEC11, HSPA14, ADGRG5,
LBX1, RAB40B, NTRK2, PPFIBP2, NIPAL4, ZNF252P, MIR500A, CAMSAP2, LDLRAP1, ANKS6, SFTA3, TEPSIN, IGSF22, TCFL5, DNM2, WDR81, GMFB, SCYL2, MTHFD2, CNNM1, SOX8, ELP5, PYY, SAXO2, LOC100130872,
RABEP1, ZNF575, MIR302B, LINC00479, BYSL, EP400P1, KCND3, PTPRCAP, CPED1, ELF3, DCK, TMEM230, INSYN2A, EI24, DDX46, ARHGAP4, TOB2P1, USP14, TBCC, SOX9, CPTP, FERD3L, H2AC20, SAP130, CAGE1,
TMEM132D, H4C12, CERS4, MIRLET7F1, TECTA, TBX20, RPUSD4, CENPN, ADAMTS15, IGFBP2, MIR22, INAFM1, CNPY4, IMP3, CSPP1, ZFP14, SNORA81, CCT6A2P, CDH15, MYPOP, LRSAM1, CLIP2, NECAP1, OR52W1, C11orf68,
PTRH1, MYCBPAP, BSN-DT, CASKIN2, SNORD91A, HEATR3, SVIL, XRN2, ZMAT4, OGFOD2, SNORA4, SNORD97, MIR1304, ATPAF1, ORC3, UBE2O, PTGER3, NELFA, PITX3, DLD, RPS6KA1, ILKAP, NUDCD1, HBA1, SLC7A4,
SNORA8, HAAO, RAB11FIP4, TXNIP, AMBRA1, BCL9L, SSBP4, PPFIA1, S100P, HEY2, FOXP2, ZNF607, ARHGAP8, ADRA1D, SNORA28, MAP3K10, GATC, INTS11, ANKRD53, CAMK2N1, MAP2K1, NEBL, DGKE, UQCR10, ID3,
MIR4708, P2RY11, AR, TRIM2, PNMA1, ARL1, GCDH, LLGL2, DCHS2, MUC12, LY75-CD302, MAB21L1, MEN1, TSPAN31, ANTKMT, SPATA25, JMJD7-PLA2G4B, GRIN2A, RTL6, CAB39, SFTPB, NUMA1, BCAP31, ALKBH1, RNF11,
RBM26-AS1, MKX, PTPRU, ZNF467, ATP6V1E1, GPD1, RPL30, CDX4, LMNB2, MIR4744, DENND11, KDM2A, TOMM5, MRPL49, TMCC1, CCDC93, ZSWIM4, RAB11FIP3, VBP1, LIN54, SNORD35B, GABRQ, SNHG12, C2CD2, MIR93,
GTF3C4, TMEM18, ERCC2, MT1JP, ARMC2, PCSK2, SEPHS2, FAM135B, TOP3B, GTF3C2, ZNF90, BLOC1S6, MLH1, NCKIPSD, ZBTB16, GLIS3, ZNF695, MED11, RGCC, SLC7A5, CCDC28A, NUP107, KIF26B, SLBP, SET,
PALM2AKAP2, SUSD5, ZNF304, MIR4523, PSMD11, JMY, BRSK2, TWIST2, VCPIP1, POLD3, LRRC8D, CSF2RB, SEC61A2, NXF1, HTR6, TMEM123, TCEA3, NKD2, ADCYAP1, TBC1D30, HASPIN, CHST9, SNRNP70, ABHD6, RMI2,
GZMM, KRTAP5-10, ABCA7, STT3B, NEFM, MAP10, AIFM3, DSCAML1, CYP2J2, SLC30A3, ATG12, KCNQ1DN, H4C5, NOS1AP, COL11A1, CCDC85B, PLD3, EMD, LMBR1L, MIB2, POFUT4, CADPS2, LMTK1, FARSA, EEF2K,
FAM131C, HSD3B7, DUSP6, FBXL21P, HINFP, CDC50B

Gene set: H4K20me1_H1-hESC_hg19_1
